Organism: Homo sapiens
Source: MSigDB 2026.2.Hs, GO biological process

Members (12):
AQP1, CYP8B1, ENPP7, GHRL, GHSR, LPCAT3, OXT, PPP3CA, PRAP1, SCT, SLC22A5, SOAT2

Gene set: GOBP_POSITIVE_REGULATION_OF_DIGESTIVE_SYSTEM_PROCESS
positive regulation of digestive system process
Exact source: GO:0060456
